Gene list: KU1919 URINARY TRACT
Species: Homo sapiens
Database: Enrichr library Cancer Cell Line Encyclopedia
Set type: genes highly expressed in a cancer cell line relative to other lines
Resource: https://portals.broadinstitute.org/ccle/home

Genes (91):
ADGRF4, ADTRP, ALOX12, ANKRD11, ANXA10, ATP1A1-AS1, BCL2L10, BLID, BRMS1, CATSPER1, CDIN1, CDK2AP2, CEPT1, CFAP57, CIMAP1C, COL8A2, CPZ, CSF3, DRC11, DRD1, DUOX1, ELAVL2, ELOVL3, FGF11, FLJ23867,
GAL3ST3, GBA3, GKN1, GNAI3, HPCAL4, HSD17B3, HTR1D, KLRA1P, KRT15, KRT31, KRT32, KRT37, KRT5, KRT6C, LAMC2, LCAT, LHB, LOC100505782, LOC100505811, LOC100506484, LOC100507065, LOC254559, LOC400655, LOC440356, LOC729059,
LRIG2, MEAK7, MED24, MICAL2, MIR205, MMP19, MPRIP, MS4A12, MYEOV, MYH15, NAA40, NRAS, PADI3, PAK6, PITPNM1, PLCH2, PPFIA1, PPP1CA, PPP6R3, PRPF38B, PTAFR, RAD9A, RCE1, RIN1, RNASE7,
RPL3L, SERPIND1, SF3B2, SIKE1, SLC13A5, SLC24A1, SLC7A8, SLCO6A1, SLITRK1, SPG7, STOML1, TM7SF3, TMEM40, TMPRSS15, TPCN2, TRAPPC6B
